ARL1 (Homo sapiens): relations recorded in curated interaction databases

ARL1 interacts with AAR2 (BioGRID) [PMID 28515276]; ABCD3 (BioGRID) [PMID 35844135]; ACTB (BioGRID) [PMID 35271311]; ACTR2 (BioGRID) [PMID 35271311]; ANGEL1 (BioGRID) [PMID 35844135]; ANKRD46 (BioGRID) [PMID 35844135]; ANKRD55 (BioGRID) [PMID 31620119]; ANO6 (BioGRID) [PMID 35844135]; ARCN1 (BioGRID) [PMID 35844135]; ARFGAP1 (BioGRID) [PMID 35844135]; ARFGEF1 (BioGRID) [PMID 35844135]; ARFGEF2 (BioGRID) [PMID 35844135]; ARFIP1 (IntAct/BioGRID) [PMID 22981988, 35271311, 35844135]; ARFIP2 (BioGRID) [PMID 11792819, 12972563, 35844135]; ARHGAP31 (IntAct/BioGRID) [PMID 32203420]; ARID3B (BioGRID) [PMID 35844135]; ARL3 (BioGRID) [PMID 35271311]; ASB1 (BioGRID) [PMID 24337577]; ASB10 (BioGRID) [PMID 24337577]; ATG9A (BioGRID) [PMID 34369648]; AURKB (BioGRID) [PMID 31586073]; BET1L (BioGRID) [PMID 35844135]; BLTP3A (BioGRID) [PMID 35844135]; BRF2 (IntAct) [PMID 17353931]; BSDC1 (BioGRID) [PMID 35844135].
ARL1 interacts with CCNF (BioGRID) [PMID 36114006]; CDC42EP1 (BioGRID) [PMID 35844135]; CDK5RAP3 (IntAct/BioGRID) [PMID 17353931]; CEMIP2 (BioGRID) [PMID 35844135]; CFTR (IntAct/BioGRID) [PMID 26618866, 29924966, 36012204]; CHCHD4 (BioGRID) [PMID 24981860]; CISD2 (BioGRID) [PMID 35844135]; CLEC16A (BioGRID) [PMID 36538041]; CLINT1 (BioGRID) [PMID 35844135]; COIL (BioGRID) [PMID 34079125]; COPB1 (BioGRID) [PMID 35844135]; COPG2 (HPRD) [PMID 10318838]; CTDSP2 (BioGRID) [PMID 35844135]; CTSS (BioGRID) [PMID 34709727]; CUL3 (IntAct/BioGRID) [PMID 21145461, 35563538]; CXADR (BioGRID) [PMID 35844135]; DDRGK1 (BioGRID) [PMID 32807901]; DMXL1 (BioGRID) [PMID 35844135]; DNAJB2 (BioGRID) [PMID 33957083]; DRD2 (IntAct/BioGRID) [PMID 28298427]; DSG2 (BioGRID) [PMID 35844135]; DUSP22 (BioGRID) [PMID 27432908]; ECT2 (BioGRID) [PMID 31586073]; EFNB1 (BioGRID) [PMID 35844135]; EGFR (BioGRID) [PMID 23956138, 24797263].
ARL1 interacts with ELK1 (IntAct/BioGRID) [PMID 31980649]; EMD (BioGRID) [PMID 35844135]; EP400 (BioGRID) [PMID 35844135]; ESYT1 (BioGRID) [PMID 35844135]; EXOC4 (BioGRID) [PMID 35271311]; FAM219A (BioGRID) [PMID 35844135]; FSCN1 (BioGRID) [PMID 31298480]; G3BP2 (IntAct) [PMID 34901782]; GCC1 (BioGRID) [PMID 12972563, 35844135]; GCC2 (IntAct/BioGRID) [PMID 12972563, 18243103, 35844135]; GOLGA1 (BioGRID/HPRD) [PMID 12972563]; GOLGA3 (BioGRID) [PMID 35844135]; GOLGA4 (BIND/BioGRID/HPRD) [PMID 11303027, 12972563, 14580338, 14718928, 35844135]; GOLGA5 (BioGRID) [PMID 35844135]; GOLGB1 (BioGRID) [PMID 35844135]; GOPC (BioGRID) [PMID 35844135]; GORASP2 (BioGRID) [PMID 35844135]; GOSR1 (BioGRID) [PMID 35844135]; GPRC5C (BioGRID) [PMID 35844135]; GRIP1 (BioGRID) [PMID 14718928]; GSTK1 (IntAct) [PMID 17353931]; GTF3C3 (BioGRID) [PMID 35844135]; HDLBP (BioGRID) [PMID 36244648]; HIF1A (BioGRID) [PMID 27320910]; HLA-B (IntAct) [PMID 17353931].
ARL1 interacts with HNF4A (BIND) [PMID 14988562]; HSCB (IntAct/BioGRID) [PMID 28380382]; HSPE1 (BioGRID) [PMID 35844135]; IGF2R (BioGRID) [PMID 35844135]; INS (BioGRID) [PMID 32457219]; ITGB1 (BioGRID) [PMID 35844135]; JUN (IntAct) [PMID 25609649]; KIAA0319L (BioGRID) [PMID 35844135]; KIF14 (BioGRID) [PMID 31586073]; KRAS (BioGRID) [PMID 35271311]; KRT9 (BioGRID) [PMID 35844135]; LAMTOR1 (BioGRID) [PMID 35844135]; LBR (BioGRID) [PMID 35844135]; LEMD3 (BioGRID) [PMID 35844135]; LRBA (BioGRID) [PMID 35844135]; LRIG3 (BioGRID) [PMID 35844135]; LRRK2 (IntAct) [PMID 31046837]; MAD2L2 (BioGRID) [PMID 30022168]; MAPT (IntAct) [PMID 35063084]; MAVS (BioGRID) [PMID 35844135]; MAX (BIND) [PMID 12808131]; MCAM (BioGRID) [PMID 35844135]; MKI67 (IntAct/BioGRID) [PMID 26949251]; MME (IntAct/BioGRID) [PMID 17342744]; MMS19 (BioGRID) [PMID 22678362].
ARL1 interacts with MYC (BIND/IntAct/BioGRID) [PMID 12808131, 17314511]; NCBP2AS2 (BioGRID) [PMID 35844135]; NDC1 (BioGRID) [PMID 35844135]; NECTIN2 (BioGRID) [PMID 35844135]; NEDD1 (IntAct/BioGRID) [PMID 26496610]; NR2C2 (BioGRID) [PMID 30463901]; NTRK3 (IntAct/BioGRID) [PMID 35384245]; NUP160 (BioGRID) [PMID 35844135]; OCLN (BioGRID) [PMID 35844135]; ONECUT1 (BIND) [PMID 14988562]; OTUD7B (BioGRID) [PMID 35844135]; OTULIN (BioGRID) [PMID 36398858, 37589075]; PAK1 (IntAct/BioGRID) [PMID 31980649]; PARP1 (BioGRID) [PMID 34079125]; PCCA (BioGRID) [PMID 35844135]; PCDH10 (BioGRID) [PMID 35844135]; PCDHB2 (BioGRID) [PMID 35844135]; PDXDC1 (BioGRID) [PMID 35844135]; PHLDA3 (IntAct) [PMID 17353931]; PLEKHA4 (BioGRID) [PMID 31091453]; PLEKHA8 (BioGRID) [PMID 35844135]; POR (BioGRID) [PMID 35844135]; PPP1R15B (BioGRID) [PMID 35844135]; PRC1 (BioGRID) [PMID 31586073]; PRKN (BioGRID) [PMID 35256949].
ARL1 interacts with PRR11 (BioGRID) [PMID 35844135]; PSEN1 (IntAct/BioGRID) [PMID 25959826]; PTBP3 (IntAct) [PMID 22575643]; PTPN1 (BioGRID) [PMID 27432908]; PTPN18 (BioGRID) [PMID 27432908]; PTPN23 (IntAct/BioGRID) [PMID 28330616]; PTPN5 (BioGRID) [PMID 27432908]; PTPRO (BioGRID) [PMID 27432908]; RAB5IF (IntAct) [PMID 17353931]; RAB8A (IntAct) [PMID 26824392]; RABL3 (BioGRID) [PMID 35844135]; RAF1 (IntAct/BioGRID) [PMID 31980649, 36244648]; RIOK3 (IntAct) [PMID 17353931]; RNF2 (BioGRID) [PMID 24457600]; RNF4 (BioGRID) [PMID 29180619]; RPP30 (BioGRID) [PMID 24981860]; RRAS2 (BioGRID) [PMID 35271311]; RYBP (IntAct) [PMID 34316702]; SCAMP1 (BioGRID) [PMID 35844135]; SCOC (HPRD) [PMID 11303027]; SCYL3 (BioGRID) [PMID 35844135]; SDK1 (BioGRID) [PMID 35844135]; SLC12A2 (BioGRID) [PMID 35844135]; SLC30A1 (BioGRID) [PMID 35844135]; SLC30A5 (BioGRID) [PMID 35844135].
ARL1 interacts with SLC30A6 (BioGRID) [PMID 35844135]; SLC38A1 (BioGRID) [PMID 35844135]; SLC38A2 (BioGRID) [PMID 35844135]; SLC3A2 (BioGRID) [PMID 35844135]; SLC6A15 (BioGRID) [PMID 35844135]; SMYD2 (IntAct/BioGRID) [PMID 24981860]; SNAI1 (BioGRID) [PMID 29331416]; SNAP47 (BioGRID) [PMID 35844135]; SOCS1 (BioGRID) [PMID 29991678]; SRPRA (BioGRID) [PMID 35844135]; STAU1 (BioGRID) [PMID 23125841]; STIM1 (BioGRID) [PMID 35844135]; STOM (BioGRID) [PMID 35844135]; STX5 (BioGRID) [PMID 35844135]; SYTL4 (BioGRID) [PMID 35844135]; TAF1 (BIND) [PMID 12808131]; TBC1D32 (BioGRID) [PMID 32060556]; TDRKH (BioGRID) [PMID 35844135]; TFRC (BioGRID) [PMID 34709727]; TGOLN2 (IntAct/BioGRID) [PMID 29568061]; TIPARP (BioGRID) [PMID 35439318]; TJAP1 (BioGRID) [PMID 35844135]; TMF1 (BioGRID) [PMID 35844135]; TMPO (BioGRID) [PMID 35844135]; TMPRSS11B (BioGRID) [PMID 34709727].
ARL1 interacts with TOMM22 (BioGRID) [PMID 35844135]; TRAPPC2 (BioGRID) [PMID 35271311]; TRAPPC2B (BioGRID) [PMID 35271311]; TRIM28 (BioGRID) [PMID 29955894]; TRIM67 (BioGRID) [PMID 36215168]; TRIP11 (BioGRID) [PMID 35844135]; TUBA1A (IntAct/BioGRID) [PMID 29568061]; TXNDC9 (BioGRID) [PMID 35844135]; UFL1 (BioGRID) [PMID 32807901]; VIRMA (BioGRID) [PMID 29507755]; WDR5 (BioGRID) [PMID 33022573]; WWOX (BioGRID) [PMID 30619736]; YKT6 (BioGRID) [PMID 35844135]; YWHAB (BioGRID) [PMID 35271311]; YWHAE (BioGRID) [PMID 35271311]; YWHAH (BioGRID) [PMID 35271311]; YWHAQ (BioGRID) [PMID 35271311]; YWHAZ (BioGRID) [PMID 35271311]; ZRANB1 (BioGRID) [PMID 35944360].
ARL1 is in a complex with ARF1 (CORUM) [PMID 26507660]; ARFIP2 (CORUM) [PMID 26507660]; PKD2 (CORUM) [PMID 26507660].